GO term: GDP-fucose transmembrane transporter activity
Species: Rattus norvegicus
Database: Gene Ontology annotations
Description: Enables the transfer of a GDP-fucose from one side of a membrane to the other. GDP-fucose is a substance composed of fucose in glycosidic linkage with guanosine diphosphate.
Identifier: GO:0005457
Parent terms: is a purine nucleotide-sugar transmembrane transporter activity
Aspect: molecular function
Evidence codes: ISO sequence orthology

Genes annotated directly (1):
- Slc35c1 (solute carrier family 35 member C1): enables, ISO
